Disease: HYPOMAGNESEMIA, SEIZURES, AND INTELLECTUAL DISABILITY 2
Species: Homo sapiens
Database: Rat Genome Database disease ontology annotations
Identifier: DOID:9006615
Synonyms: HOMGSMR2; Hypomagnesemia, Seizures, and Mental Retardation 2
Parent terms: is a HYPOMAGNESEMIA, SEIZURES, AND INTELLECTUAL DISABILITY
Evidence codes: IAGP association of genotype and phenotype

Genes annotated directly (1):
- ATP1A1 (ATPase Na+/K+ transporting subunit alpha 1): IAGP from ClinVar; IAGP from OMIM; IAGP from ClinVar PMID:25741868
